GO term: nuclear membrane fusion involved in karyogamy
Species: Candida parapsilosis CDC317
Database: Gene Ontology annotations
Description: The joining of 2 or more lipid bilayer membranes that surround the nucleus during the creation of a single nucleus from multiple nuclei.
Identifier: GO:0048288
Parent terms: is a nuclear membrane fusion; part of karyogamy
Aspect: biological process
Evidence codes: IEA electronic annotation

Genes annotated directly (1):
- KAR5 (Kar5p): acts upstream of or within, IEA
